Organism: Homo sapiens
Source: Harmonizome dataset CTD Gene-Disease Associations
Set type: disease
Association: gene-disease associations by manual literature curation
Measurement: association by literature curation

Genes (2842):
STS, PLTP, ACACB, HSD11B1, RETN, NEIL1, SOD2, SCD, IGFALS, TNF, SELENOP, IGFBP2, CTF1, INSR, CPE, HMOX1, GH1, KCNJ11, NOS3, PIK3R1, CD36, LEP, TRIB3, NR4A3, NR4A1,
PRKAA2, PRKAA1, GNAS, SREBF2, SREBF1, INS, IRS1, SIRT1, HMGA1, LEPR, CASP1, ADIPOQ, ADRB2, MC4R, PPARG, PPARA, EGFR, PTEN, LIPC, AR, C3, SLC2A4, GPX3, IL6, CASP3,
AKT1, CAT, RELA, CCL2, IL1B, TGFB1, PTGS2, BAX, MAPK1, NOS2, ICAM1, MAPK3, FASN, VEGFA, BCL2, NFKBIA, VCAM1, EDN1, PCK1, PPARGC1A, NFE2L2, LPL, SERPINE1, NCF1, CYBA,
AGT, ACACA, FOS, SOD1, MMP2, NFKB1, IGF1, UCP2, CCND1, CYCS, ALB, CPT1A, TP53, JUN, CYP1A1, CRP, IFNG, MPO, HMGCR, GSR, MAPK8, FAS, ACTA2, MAPK9, CREB1,
CXCL8, DDIT3, HSPA5, COL1A1, GCG, ABCA1, MMP9, FASLG, CYP2E1, CDKN1A, ADIPOR2, CASP8, ACOX1, CASP9, ACE, IRS2, NOX4, PCNA, MYC, BCL2L1, CYP3A4, GSK3B, SMAD3, SLC2A2, CAV1,
NR3C1, IL10, EGR1, CCN2, MAPK14, HSPB1, APOA1, NQO1, TLR4, CEBPA, SLC25A20, UCP3, GPAM, APP, HIF1A, IGF1R, G6PC1, FABP4, RB1, GCLC, GPT, PARP1, CEBPB, LIPE, COL3A1,
FN1, FOXO1, SPP1, CDK4, NR1H3, BDNF, EIF2AK3, CCNE1, CCL5, NR1I2, CCL3, RXRA, CYBB, HMGCS1, AGER, APOB, LDLR, NPPB, ABCB1, IL4, PRKCA, TIMP1, TH, PECAM1, CASP7,
UCP1, GSTP1, CYP1A2, GPX1, AHR, STAT3, PKLR, IL2, ID2, CXCL1, CD14, KEAP1, STAR, CXCL2, ABCB11, FSHB, NFKB2, DGAT2, PPARD, HNF4A, EIF4EBP1, CDKN1B, APOE, VIM, IKBKB,
TTR, XBP1, MT2A, TNFRSF11B, HSPD1, AGTR2, ACHE, CTNNB1, FGF21, ATF4, RAC1, CDK2, SCARB1, MAP2K6, ABCG2, NR1H4, RPS6KB1, PDK4, POR, CXCL12, ROCK1, GCK, TOP2A, CREBBP, ABCD3,
IL1A, SELE, MT1A, TNFSF11, CD40, RUNX2, RAF1, PLA2G2A, IGFBP3, TIMP3, MTOR, IGFBP1, HSD11B2, ACADM, EIF2S1, ATF3, LDHB, CLDN1, CYP1B1, AGTR1, SLC2A3, CSF1, ID1, FOSL1, ANGPTL4,
BMP2, TXNIP, APOC3, IL18, H2AX, NRF1, G6PD, PPP1R15A, CYP17A1, IGFBP5, INSIG1, GFAP, EDNRA, STAT1, NPPA, REN, ABCC2, HRAS, TFRC, CPT2, SGK1, TGFBR2, GSN, ELOVL6, ENO1,
CCND2, SMAD7, E2F1, HGF, ODC1, NFKBIB, MMP7, ADAMTS1, DUSP1, NAMPT, THBS1, HMOX2, GPNMB, JAK2, CHUK, CD44, APLN, TNFSF10, CDH1, GADD45A, CDKN1C, MAP2K1, FABP1, COL4A1, SLC2A1,
TIMP2, F2R, ASNS, CXCL10, MMP1, TAGLN, JUNB, AQP3, ERN1, COL1A2, CYP11A1, PDK1, OLR1, IL5, ALAD, BMP4, PRKCD, AVP, PLAU, ESR1, NR0B2, SLC27A2, GSTA2, ME1, FGF2,
SOCS3, RPS6, ADIPOR1, NUPR1, HSPA9, MMP13, ARG1, PLIN1, GAD1, TNFAIP3, CASP6, FBP2, GSTM3, FMO5, TFAM, UGT1A1, FADS1, ACADVL, BMAL1, UGT2B17, NGF, TGFA, DDIT4, ATF6, CPT1B,
PRKAR2B, LHB, ZFP36, CDK1, MMP3, ABCG1, MAP2K3, PNPLA2, CCNB1, HSD3B1, CFLAR, CYP7A1, BID, PLAT, CASP4, BAD, FKBP5, GHRL, EGF, SERPINH1, FOXO3, CLU, CYP3A5, NR1I3, NPY,
TJP1, NOS1, MAOA, NDRG1, CSRP3, XIAP, JUND, SELP, CLDN4, BIRC5, SLC22A5, CYP26A1, ALDH1A1, GLP1R, PDGFRB, THRSP, F3, CALR, PDGFB, GRB10, CREB3L3, RGS2, PTPN1, LDHA, LITAF,
CYP2C9, ETFDH, ORM1, FABP6, APAF1, NOX1, RELB, FBP1, PTK2, BBC3, DNAJB9, ADM, ID3, MTTP, TGM2, GAPDH, CAPN2, CCL11, HSPE1, PRDX1, MAP2K2, IGFBP4, CD68, PHLDA1, ABCC3,
CCNA2, EP300, SLC22A4, DSC2, ST3GAL1, ST3GAL5, CD86, RASA3, CCND3, XDH, HMGCS2, GCLM, MYBL2, CENPE, COL6A3, IL1RN, CAMK2A, NCF2, GUSB, ENO3, MMP10, LIPG, IL12B, PSAT1, BIK,
CYP2B6, MAP3K5, NR3C2, ALPL, PLD1, ATP5F1B, MIF, KDR, ITGAV, VCAN, MYH7, CRYAB, BIRC3, MGLL, SERPINB2, VLDLR, SLC2A5, TFF1, CEBPD, TNFRSF1A, SRC, CTSB, ATP2A2, SP1, CAV3,
RHOBTB1, SORT1, DHRS3, SMAD2, MAOB, RAD51, SNAI1, ACP5, GLO1, BECN1, KLF4, HMGB2, RGS4, G0S2, IL2RA, UBC, TNFRSF1B, PTGS1, ACOT7, CTSD, FBXO32, DCLK1, IRAK1, PON1, SQSTM1,
DUSP6, CYP2C19, TLR2, CENPF, HERPUD1, GJA1, NUCB2, SPHK1, SULF1, CP, TSC2, PPARGC1B, CYP2D6, DNMT1, MME, AKT2, NFE2L1, PTHLH, CYP8B1, CBS, ADAM17, CCNB2, MCL1, GAS6, ESR2,
CSF2, GSTA4, USP4, PAH, HIPK2, GATA3, CHEK2, TPM1, HSPA1B, BRCA1, MXD1, TGFBR1, SERPINE2, HOMER1, DAPK1, NET1, HBA1, HSP90B1, VDR, SMAD4, ECH1, CDC42, S100B, CCL4, S100A11,
GPD2, HSD17B12, UQCRC1, VEGFD, THBS2, NPM1, CDKN2C, SPARC, JAK1, PDX1, PLA1A, SUCLA2, FST, PTGES, VASP, CXCR4, HSPA1A, ABCC1, AGR2, ANKRD37, CDK6, EGLN3, REL, ECI1, CHCHD10,
IRX3, CYP4A11, GSTT1, LPIN1, MRPL20, CXCL5, LY6D, RAMP2, BNIP3, MKI67, ACTB, HSF1, ACLY, TGFB3, PFKL, TRAF6, PRKCE, MYOG, PKM, NRAP, PRKCB, S100A6, EHHADH, SLC22A2, PHYH,
AXIN2, LBP, ASPM, ITGB1, HDAC1, CD80, GSTM1, RBP4, NCOA1, BHLHE40, SLC4A4, CROT, RHOA, GDF15, ERCC1, PLIN2, FBN1, CDH11, RYR2, SLC25A30, SESN1, HSP90AA1, CCL22, NEFM, IFIT1,
CITED2, ITPR1, STIL, ALDH2, ELK1, PRDX6, MCM2, MSMO1, CXCL11, TXN, ACSL1, ANGPTL2, ACP3, ORM2, CRH, DIO2, PRKCZ, RRM2, GOT1, DEPP1, KRT8, EMP1, RAD50, F2, HK2,
KLF5, RXRG, SOX9, NUF2, SNAI2, HADHB, TNFRSF11A, HMGB1, BGLAP, C1S, ADRB3, FOXA2, ALAS1, AQP1, TK1, ACAA2, ALOX5, EDNRB, PTCH1, SERPINA3, CIDEA, GNAI2, SKP2, OAT, BAK1,
ACADL, SFTPB, RNASEH2A, P2RX4, NANOG, ACO1, IL17A, IL1R2, HSD17B7, PLIN4, PGR, BBOX1, DFFB, GBP1, MYLK, AREG, PRDX2, POMC, PHGDH, IDH1, KLF10, CCL7, MAPK11, PLAAT3, FBLN2,
HSDL2, GSTM2, HTR2C, TFB1M, GJB3, MYH14, RARB, S100A9, PTP4A1, LTB, PMEPA1, TMT1A, DDX17, IL12A, PLAUR, DPP4, RPL6, LIFR, PTGES2, KRAS, COL6A2, FABP3, DDIT4L, E2F3, CCL20,
HBEGF, CASP2, BTG2, MAP3K8, KLHL24, CYP19A1, ACO2, PIM1, ACADS, CMBL, CDKN2A, CASP10, IFNAR2, DGAT1, TPI1, ATM, FGG, CYP7B1, ABCG5, ANPEP, HPN, TF, CDKN3, ANXA3, PLK1,
UNG, PRL, CNN2, VNN1, SDC2, CYP27A1, SORBS1, PDHA1, SERINC3, INHA, DDB2, MBL2, SUCLG1, S100A8, AQP4, DNAJC3, DAB1, DLG4, MMP16, CDC20, NIBAN1, RORA, POU5F1, TXNRD1, ANXA2,
CKB, CD40LG, APEX1, ARNT, PRODH, STAT2, LIF, EIF4EBP2, MAP3K4, BMP5, ADORA2A, KNG1, PER1, E2F8, LCAT, AKR1B10, TNFRSF10B, TSC22D3, WSB1, FAH, CGB3, ACOT1, TERT, ATF2, ALDOA,
FTH1, CCNG1, RAMP1, OCLN, CFD, COL18A1, DBI, BMP7, EIF5, PON2, GATA4, BIRC2, GLRX, SLC34A2, IVNS1ABP, TUBB2B, CYP2S1, RPA3, DEFB1, ACE2, FGA, LGALS1, UBE2C, DHCR7, CLSTN2,
CTSS, VWF, NEDD9, ABCC4, CCN1, HPGD, KIF15, ASPH, IFITM1, ANGPT2, ITGAM, EREG, EFNA1, THRA, SLC40A1, ACMSD, TOR3A, RFC2, ENTPD1, NDUFA3, H2BC5, HIBCH, ANXA1, PTGIS, PPL,
EEF2, GPX4, MGST1, MDM2, S1PR5, ECI2, MYOD1, RPL32, FAM107A, SLC2A9, BCL6, ASS1, NTS, PLK4, P4HA1, IDI1, RHOB, FMO1, ZNF608, CD83, PRLR, FOXP1, NR2F1, RBBP4, GRB2,
ACSL5, TRIM24, STARD4, TGFB2, TNFSF12, GJA4, SELENBP1, FLT1, STC2, SLC16A1, VPS13D, FAM149A, PRRC2A, KLK3, PDIA3, PGD, PDIA6, CD9, EIF4E, CTSL, MLXIPL, KNTC1, GCKR, KITLG, PAK2,
NGEF, SLC18A2, SFRP2, SHH, SOD3, GYS1, SLC20A1, HSPA2, PC, SOS1, MCAM, AGPAT3, NRAS, DLK1, SERPING1, IL1R1, IL33R, SMOX, EFNB2, ANGPT1, THRB, EGR2, IRF1, SQOR, SHB,
MUC2, RANBP2, MTF2, CKS1B, TGM1, INHBE, TALDO1, NFIL3, INSIG2, NCOA2, GRN, PER2, SLC30A1, RRAS, ELOVL3, COL5A1, DUSP10, LCN2, GPD1L, VDAC1, HSPA8, MGMT, ITGA2, ID4, FMO3,
NID2, CSF2RB, IL10RB, HACL1, DAXX, SEPHS2, COL2A1, CFTR, BCL3, BMP6, MIR21, HSD17B4, SLC7A5, GAP43, BRCA2, UGT1A6, RORC, FXYD5, VAT1, SEMA3C, ART4, TM6SF1, AMHR2, ALDH3A2, COL6A1,
AMPD3, ARRDC3, MAFF, DRD2, LIN7A, APOA5, PERP, PPBP, IMPA2, CEBPG, PLA2G4A, TNFAIP6, CDKN2B, GLUL, DDHD1, CDC25C, TNK2, PI4K2B, CSF1R, PFKP, IKBKG, PHB1, PSMB6, UNC5B, RIPK2,
ENG, SYK, GDF10, BAZ1A, CA2, GPD1, DBP, CENPA, H6PD, STEAP4, TNNC1, STAT4, EPO, GHR, ADSS1, PKD1, REEP3, GFOD1, PYGL, DECR1, RARA, EPHX2, AIFM1, PLK2, CYP11B2,
RIPK1, GSK3A, ADRB1, EGR3, ETS2, ACAT1, HADHA, CYP24A1, EPAS1, NOVA1, PFDN5, COBL, WNT4, SLC1A5, DUSP4, TSHB, ENPP2, ANXA5, IL6R, EIF1, ETFB, MT-CO2, SLC25A1, HES1, DGKH,
MARCHF6, MEF2C, AKAP12, TBX3, GADD45B, ERO1A, HNMT, GGPS1, CAV2, UBB, KIF14, KAT2B, SGO2, NR1H2, NELL2, SMOC1, GIPC1, MTHFD2, MCM7, ACTA1, PROM1, CYP2C8, CAPN1, SLC6A3, STAT5A,
KLK1, MGP, PDGFRA, IER3, CD24, RPIA, SASH1, RGS7, IFRD1, ARG2, LSS, GNAT3, SLC23A2, ENDOG, LXN, IL2RB, EIF4G1, BSG, ATP1B3, SLC25A10, IGF2, SRXN1, SLC38A2, CTSK, FGF7,
LTA, FDPS, PDK3, PYY, MAPK4, SYNPO, EHBP1, VASN, H3-4, TP53INP1, LAMC1, UGT1A9, BGN, ERRFI1, SLC12A2, SLC22A1, PWP2, ACSM5, SBF2, WBP1L, NOTCH1, RRM1, TKT, CBR3, CFL1,
MAP1LC3B, ERCC5, NCAPG2, GFRA1, GSTA1, TBK1, UPF3B, CRYAA, MYL9, EIF2A, ACOX2, PEX11A, PTPN6, ANXA6, SAA3P, PNRC1, FOXA1, TSC22D1, INHBA, PTTG1, CYB5A, FILIP1L, CDCA7L, FRMD4B, ALPI,
AIF1, DYNLL1, CIDEC, JUP, RPS6KA1, CSRP2, SMC2, ICAM3, MSH5, PFKFB3, CCNE2, CASP12, RAN, MAP3K1, RGS5, CCL17, AK2, GAD2, RHOBTB3, SLC9A3, XRCC1, IFNB1, FYN, SNCA, LAMB3,
CAPG, NTRK1, IDH3A, CRYBG1, PHF19, HSD17B2, MT1X, CTBP2, NRN1, CLMN, KIF4A, ARHGEF2, CDC14B, NPL, PPP1R1A, GAS2, RAI14, LAMA4, PRSS8, ARRB2, NPR3, TNS1, AKR1D1, TLR3, AKR1B1,
GSTM5, ABCC5, ERBB3, HAL, ALDOC, SQLE, CDC25A, CKAP2, TRADD, TUBB, SPAG5, IL7, ADCY6, EPHA1, MRPL12, DNAJC12, CALCRL, MMP11, CD34, CD93, GADD45G, KLF6, CCL21, TRMT11, EDARADD,
CITED1, MYF5, IFI16, PEX16, MYH1, AKR1A1, GDNF, PRNP, PDGFA, TBXA2R, SMAD1, COL5A2, TFDP1, CD63, THBD, CKS2, PLP1, AACS, S1PR3, SOCS2, SULF2, FABP2, CALM1, SESN2, SULT1A1,
DYNLT3, NRARP, MRM3, LONP2, MFNG, FAM110C, MFAP5, IRF3, HP, TPR, CENPU, IL6ST, TAF1D, MOGAT1, FGFR3, PIGR, DNMT3A, HADH, ARAF, BDKRB1, RSAD2, NCAPG, GEM, SLC39A8, ATR,
SLC51B, ADAMTS5, ASPHD1, SLC12A3, N4BP2L1, HOPX, UBE2L3, SARDH, MERTK, PROX1, PDCD4, CD38, MT-CO1, NAPEPLD, RICTOR, CHKB, KLF1, TICAM1, NRG4, SMURF1, CORO1B, PID1, PTPRM, TIMM10, PTPN11,
MAP2K4, SLC39A14, MVP, INHBB, HSPH1, DCN, DNAJB4, GNA12, SLC38A4, CD151, SLC15A2, ALDH4A1, MFGE8, CGA, CXCL9, APOA2, DNAJA1, PIK3CA, PENK, STMN1, RELN, HBP1, HDAC7, LCT, FBXO31,
TRPM6, RFC3, NR2F2, KDM5A, SLC6A18, AKAP8, NUCLEOLIN, TFPI, CALCR, HLA-DRA, S1PR1, TMEM47, LEAP2, MYH2, MYH3, EEF1A2, SERPINI1, TNFSF4, CSE1L, LIMA1, FGL1, PTPRG, PPM1B, RRS1, ADRA1B,
CIP2A, COX19, ALPK3, IL24, HSPA1L, ECE1, AK4, PML, MUC1, CRAT, GPX2, SLC11A2, TSKU, ATP5F1E, LAMP1, SNX10, CDH5, COX7C, BLNK, MAP4, PNPLA3, RNASE4, SOCS1, PSMB5, RTN4,
RASD1, DENND2B, PLCD3, ARIH2, ZKSCAN1, PARM1, TRIM13, PLIN5, KLF9, CDC25B, NBL1, XRCC6, PPAT, ADAM9, ADCY7, MMD, MMUT, KLF15, LTBP1, IDO1, IL17RB, ALDH9A1, PF4, PHLDA2, ABCG8,
SLCO2B1, CEACAM1, SMPD2, MPC2, CBLL1, PRIM2, WDR6, CBX5, RCOR2, SKAP2, FADS2, EYA4, CTTN, TCEAL8, TCF7L2, SOX13, CCPG1, ADAMTS2, ABHD11, MYO5A, MRPS17, DDX31, FHL1, SLC6A4, NTRK2,
SLC7A11, SERPINA6, IFI44, RHOU, GYS2, LGALS8, DICER1, CD4, RPL10, GLI2, GLI1, CCR2, PDE5A, CIRBP, ACSL4, MYH6, SI, MRPL18, MRPL19, RPLP2, UGT2A3, CERT1, SMPX, ACSS2, FEN1,
NEK2, GREM1, MEF2A, NDRG2, PSMC3IP, GPRC5A, EPS8, SOX11, CDC6, HSPA4, SYP, RGS16, CYP4B1, PTX3, CKM, TRNP1, HAUS3, GCNT2, MKNK2, PDHB, AMOTL2, AQP7, STK11, MRPL49, MAP4K4,
MAP3K7, SP4, FBLIM1, CRIP1, SOX18, TINAGL1, QPRT, SPSB1, OXR1, PGRMC2, GOLM1, B2M, PPP3CA, PLA2G7, SLC31A1, ZWINT, ETS1, NT5E, RPSA, ACSL3, NFKBIE, CDCA7, OTC, QSOX1, TIMELESS,
IRAK2, IFITM3, ARHGDIB, ACSL6, NEDD4, NRIP1, NREP, ADAM12, GAS2L3, BAG4, SBK1, WAS, SLC30A2, HEATR1, RNF14, SIVA1, SMYD3, PIR, KLF2, FOXM1, KIF23, SFPQ, AURKA, GGT1, GSS,
GPC1, NID1, PIK3R3, HIGD1A, CCNL1, OSBPL11, PCBP3, CDH2, HSP90AB1, DRD1, CHAT, RXRB, F5, GBP2, SLC17A5, EWSR1, HOMER2, MPRIP, TIFA, LAMB1, CHI3L1, H19, ANKRD12, CACNA1C, KCNJ8,
MDH2, CS, PBK, CCNF, KIF11, MSH6, MBP, NBN, WFDC2, AQP9, RAD51C, SHMT1, GPAT3, COL12A1, SPON1, NCOR1, SOX4, RETSAT, CST3, SLC1A3, ITGB2, GCH1, MMP14, FGFR1, MPC1,
PBLD, ANAPC1, IGSF1, FXN, SAMHD1, GPRC5C, RECQL, CIT, GPR155, DEDD, SYVN1, NDUFV1, TSPAN4, GALNT16, ALG3, STIM2, MRPL11, TRIM47, CEP152, TFEB, HSPB8, CXCL3, TUBB3, SIRPA, CD8A,
DIO3, VTN, ZSWIM2, PAK1, BLM, FOSB, NR4A2, SLC22A8, PDIA4, WEE1, CTH, ABHD1, GEMIN4, SESN3, SERPINB5, DARS1, PDGFRL, MXD3, CCKAR, VHL, HDAC2, PLS3, IVL, CFB, S100A10,
ABCB4, UHRF1, PCK2, CDCA5, NPHS1, SMC4, RRM2B, SLC27A1, UMPS, CAMK4, EIF2AK2, MSTN, BCL2L12, TMEM64, KLHL8, EPN3, TCF15, TMC7, AKR1C4, ORC2, MMD2, STRN4, LMTK1, CHRNA1, MRAP,
ZFPM1, NUP210, BCL6B, SMAD5, NEK4, TCF7, ASRGL1, SEC63, TOP1, BDKRB2, MAPT, CHEK1, LYZ, OLFML3, PAFAH1B1, HSD17B10, PRMT1, ESPL1, ZBTB16, GREB1, GINS2, MTF1, SLC3A2, TUBA1A, UGDH,
LOX, LPCAT3, ADCY9, FXR1, PPID, UBE3A, KCNK2, KPNA3, ABHD3, GALNT10, COL15A1, TMEM140, ELK3, RNF13, CLOCK, XRCC3, ANKRD1, ESRRA, CCN5, SLC5A1, PA2G4, POLD1, MDK, HAMP, TPM3,
RPTOR, ELAC2, PHF20, PRPF6, PIEZO1, OSBPL5, ZDHHC7, IFI27L1, CLEC3B, NDUFB11, IL11, SERPINC1, FOSL2, DUSP5, USP2, TNFRSF21, ELF3, PMAIP1, PNLIP, LRIG1, NDUFS3, OPA1, TOMM40, COL5A3, ARHGAP5,
CNTN1, SEC62, TGFBI, SRD5A2, CCKBR, SFRP1, TOB1, DLD, TMPRSS2, KIT, DMBX1, NFATC4, CHN2, CD81, CDC27, PITX2, IL12RB1, IFRD2, FAM13A, AGRP, TSG101, SLC25A34, COIL, TAF5, KCNJ10,
PKNOX2, NDUFC1, TOR1AIP2, RPL29, PCSK9, LMCD1, PDZK1, IER2, TMEM97, CPS1, AKR1C3, EEF1A1, GSTO1, RBP1, P4HB, JAG1, IGF2R, MT1E, FBXO5, TNFRSF19, ANLN, PGF, GATA2, TRIM63, CPN1,
PITPNC1, SLC25A33, GDPD3, OMD, GALNT1, OSBPL1A, KLF13, COX8A, TFF2, BUB1, MMP12, PMP22, OGG1, PLAGL1, CES3, DFFA, DHRS4, HNF1A, LRRN1, CHPF, SCNN1A, MRPL15, OCRL, GPAT4, UCHL1,
RNASEL, SLC22A3, QRSL1, MYD88, CX3CL1, CTRL, QTRT1, TMEM14C, CHRD, LTF, FBXO28, GGTA1P, NADK2, PPHLN1, RFLNB, S100A16, KLHL2, RREB1, NLRP12, SH3BGRL2, SERINC2, ENDOD1, ADRM1, NDUFA5, ZBTB10,
CXCL16, PRKCQ, PEA15, CDC42BPA, UBE2T, SAA1, NDC80, HTR1A, ITGB3, HSD17B1, SLC22A13, MCM5, APOO, AHRR, MAPKAPK2, TMSB10, LCK, CSNK2A1, POSTN, GNAI1, TUBB2A, HTR2A, MET, LRP5, POLD4,
DAP3, PDE7A, ANTXR1, S100A13, TRAF3, GPLD1, TM4SF4, CAMP, MYBL1, SMOC2, MBNL1, CLTB, PAK3, BUB1B, FABP5, SEC14L4, PLA2G4C, ZFP37, EIF1AY, TUBB1, PNPT1, QARS, RAB43, IL15RA, UBXN1,
ISLR, HSPA14, DDX27, SCAPER, RCBTB1, USP47, STUB1, SCD5, STAT6, PLK3, TFPI2, NFIX, SLC2A7, HHIP, CD82, S100A1, NDRG4, ATP6V1B2, COX6B1, PSME4, THBS4, CADPS2, COX6A1, CIMIP2A, PGM3,
ASCL1, PNP, NHERF1, ZFP36L1, TPX2, KIF20A, PPP2CA, TNC, UGT2B7, SLC25A32, IGSF10, RABGEF1, WBP1, CERK, WDR5, TP53BP2, PLSCR2, ACVR2A, MICB, TMT1B, LIPH, ATP6V1H, NUBPL, DMXL2, FASTKD2,
ASB2, DLGAP5, APOC2, ACTC1, NCAM1, NEDD4L, GMNN, CXCL14, FKBP1B, NEIL3, DHX9, SMAD6, RARRES2, MYL2, GMFB, NDUFA7, LBH, NUDT1, ATXN3, HLF, OAS1, MAPK10, THY1, SLPI, GSTK1,
BCL2L11, KDM1B, C5AR2, CALHM6, KLHL11, MIR135B, RDH13, PTCHD4, MMADHC, JADE1, PLA2G12A, IL4R, UBE2D2, JMJD6, EXOSC2, SLC7A8, TOPBP1, HPRT1, TRPV1, GSTA5, SCP2, XRCC5, LYN, SORD, ACOT2,
RBL1, CHL1, TBC1D8B, GAK, CETN2, NGLY1, COX7A2L, DR1, NARF, MIA, PRR16, MIS18BP1, FGB, HSD3B2, SH3KBP1, RPL5, GLB1, APOM, CAVIN2, DHODH, LTBR, CDK5R1, GNG11, RABGAP1L, SPRY4,
PKP2, LY86, CLGN, RECQL4, SC5D, POLE2, ATF5, TUBB6, COX4I1, MCM10, SPTAN1, COMT, BTG1, CSF3, SLC1A2, YWHAE, SPC25, APOA4, ADARB1, PRKD3, EI24, CRELD2, BCR, UBE2B, H4C16,
UGP2, RHOQ, NPR1, SLCO3A1, RSRP1, CCR3, SIAH2, DKK3, MIR146A, MRPL16, SLC22A23, ARHGAP45, TIMM8A, NMNAT1, SEPTIN6, EIF2B3, SERTAD4, MRPL9, FHL2, PPP1R3C, UPP1, ECT2, IFIT3, CYP3A7, TTK,
MRPL47, MIR205, BMP8A, SLC6A13, GAB1, FBXO30, LRRFIP1, STX3, SLC5A6, IQGAP2, CISH, WNT5A, GSTA3, KLK2, DNA2, LAD1, CHAC2, TAF7, ACAD11, CIB2, C4BPB, IGF2BP2, ARID5A, NINJ2, CHRNG,
BICD2, NIN, SDHA, VCL, GSTM4, NRP1, CAMKK2, HDAC3, HCAR2, FZD1, CDKN2D, CCS, TRAF4, CACYBP, STK17B, RAD23A, RBBP8, LMNA, HELLS, TGIF1, SLC10A2, MAP2K5, ETFA, FDX1, POLA2,
MSX1, GSDME, GNE, PINK1, RPL7, IFIH1, MAPK13, FSCN1, FIGNL1, ST13, COL7A1, UQCRC2, CYP51A1, PIK3C2G, ITGA5, CCNA1, CKMT2, MLYCD, NDE1, SLC17A8, CR1L, NPTN, RHEBL1, RND3, MGST3,
BRAF, GRPEL2, NES, PDZD2, CCDC88A, CDK5RAP2, TNFSF13B, SLC2A8, TGIF2, SPIN4, CENPW, RRP1B, STRIP2, SCARA3, ACYP1, RELCH, BCAP31, DHX38, RCCD1, FOXI2, HS1BP3, ASAP2, KCTD6, SDK1, MED18,
TYW3, RAD51AP1, ALOX5AP, LHCGR, GLS, RBL2, PPIB, RPA2, AGRN, TWIST1, ZEB2, KDELR3, ABCC8, HSPB6, PTH1R, PGK1, CBR1, AURKB, GRIN2B, KPNA2, ALDH6A1, PRC1, AOX1, UFM1, SLC25A22,
GDE1, ITGAE, TSPAN12, NTN4, AMPD2, CD3E, MASTL, ECHDC2, SURF1, ALPK2, TTC39C, RNF213, LYSMD2, SLC15A1, GLIPR1, YWHAH, CH25H, ACAA1, DBF4, PER3, NNT, SRSF5, ERBB4, NDUFS1, TBL1XR1,
POU2F1, SLC25A5, STK39, HTRA2, NRG1, CES1, MAD2L1, SFN, ACAT2, ADA, MVD, SELL, FKBP4, AKR1C2, CCNC, ELL2, CHPT1, CSNK2A2, H2BC21, RPS6KA5, CD74, TM4SF1, ELAVL1, APLP2, HAO2,
SLC27A4, MAP1A, CASQ1, FANCL, CBX1, CUX2, ARPC4, SLC30A10, PGM2, COPB2, APCDD1, ARPP21, TOR1A, RPUSD2, COXFA4, CRLS1, RALGAPA1, PEX13, USF2, MBD4, DEPDC1, LRR1, PHLDB2, ST3GAL2, LAP3,
ATF7IP, PHTF2, CCDC106, NMD3, FBXL16, NBEA, VPS72, SIPA1L3, FOXI1, COMMD8, MTHFR, ACTN1, STAT5B, DLAT, OPTN, STOM, DKC1, TOP2B, DBN1, LIPA, CDK5, BCL10, GINS1, SLC22A6, SDC4,
FDFT1, SHBG, DCAF11, QKI, SLC25A19, TCOF1, FKBP10, BCO1, SCAF11, TMCC1, MPZL2, KPNA1, ITPK1, APLP1, STRBP, EZH1, PRODH2, ARF3, CYB561, SAA4, SNU13, C4B, SLC13A3, IL1RAP, FZD2,
PSMB10, CHAF1B, MAP3K6, BMPR2, SRGN, CTSC, DES, UGCG, KIF2C, GAL, ABCC6, TIPARP, BOK, KCNN2, RAC2, MRC1, MSN, PDLIM1, H2AC6, PDPK1, CHORDC1, TMEM69, NUMBL, LETMD1, MRPL22,
MTERF2, PSENEN, CNIH2, CHID1, TMEM186, RUFY1, TRIT1, CNOT1, CEP135, FCHSD2, PLLP, SMAD9, PPFIBP2, ATP6V1C1, USPL1, SLC43A1, SLC15A4, PEX19, HECA, SCARA5, NDUFS2, DEPTOR, TAPBP, SEMA4A, PIP5K1B,
APC, ARC, CEL, SLCO2A1, PRKACB, BDH1, SERPIND1, PYGM, CNN1, TES, FOXQ1, SLCO1B3, GLA, SORL1, GHRH, PDK2, HAGH, XRCC2, HOXA1, TAT, FJX1, AUTS2, MANEA, RHBDF1, ATL2,
EGLN1, MED1, PPP5C, TPO, NOCT, DGKA, NDUFB8, ANG, SP5, PLSCR4, CHTF18, PDLIM7, PIGA, CES2, BBS4, GAS1, PTP4A3, CCK, OPLAH, SOCS5, FRK, LY6E, TSPAN5, GOT2, KCNH2,
CD55, TMPO, ADRA1A, PLCG1, DNMT3B, NSMCE3, TAFA5, UTP18, TXLNA, TEKT1, TMSB4X, BCL2L2, ZNF385B, RASL12, REEP2, TDO2, BRF1, MED24, IAH1, NUBP1, ARHGAP8, POLR2B, SF3A2, MB, RFC4,
SALL4, ATP8B1, OXTR, RAB31, PLG, KLC1, BEX2, HOXA5, TOB2, PALMD, PDCD2, HLA-DMA, PXDN, NPR2, NUMA1, BMAL2, SGK3, DSG2, NME3, PDLIM4, KCNAB1, MKLN1, TBC1D8, RPL24, FUS,
CALD1, KIF20B, E2F2, NSDHL, FMO2, BCL2A1, DKK1, BHMT, EZR, AKR1C1, PTK2B, UGT1A7, NR1D1, GSTT2, CTSH, CD58, OGT, IGFBP7, PLSCR1, SLC7A2, UQCRH, BACH1, TNFAIP2, ADAMTS4, PDE1A,
TUBA4A, ATG5, ALPP, ACSS1, IFI35, TMTC2, AQP11, SH3BGRL, RGS17, PPP2R1B, ABCD2, DNAJB2, CLN8, ICAM2, ARRDC4, LZTFL1, WNT3A, FOXA3, MN1, PEMT, MUTYH, STAU2, SAP18, DNAJC9, SLC35D1,
SSBP1, FAIM, SPRY1, USP3, GRIN1, MAFA, SLC25A42, RFXAP, CDX4, SIM2, RFNG, ILDR2, SLC45A4, FCHO2, WDR43, NEUROG1, MRPS27, SHLD2, APOL3, GLMN, ACTR6, FBXW2, TRPV5, MYBPC1, POLR2J,
RER1, COXFA4L3, MCRIP2, TRAPPC6A, CYFIP1, APBA1, ACAD10, RPE, ORC5, SMTNL2, CRHR1, MAP1B, MTUS1, APOC1, CD59, ACKR3, TRAF2, NQO2, NUSAP1, MCM3, IL13, ZFHX3, MALT1, CYP46A1, AGPAT2,
PLXNB2, PTPRR, RBBP7, CLIP4, PARVA, PALM2AKAP2, C4orf46, GTSE1, DUSP28, LAMP2, ANGEL1, TBXAS1, SHCBP1, SNAP25, MCM4, COQ8A, ZNF287, MIR149, MEGF11, CIPC, C3orf70, BEND3, TAC1, MSH2, NR5A1,
HSD17B3, FAT1, PROCR, GUCY1B1, BARD1, LUM, FBLN1, ISG20, PAICS, CCR7, GCNT3, ETHE1, MEIS2, QPCT, USP9X, FLRT2, GTF2H1, TYMS, DOCK8, EPHA4, BMPER, NUP155, APBB2, TMED5, KNL1,
MYBBP1A, CALML4, PCYT1A, SF1, JAM2, GALNT3, MYO10, FOXJ1, SEC24D, EVL, FCGRT, DRAM1, MEF2D, WFS1, PGAM2, DMGDH, PIM3, HAT1, COLQ, RPL41, CMKLR2, NKAIN1, DDI2, CTSV, ZFAND2B,
AKAP11, SNAI3, BTF3L4, SCAP, PPP2R3C, CEP63, MTFP1, CEP128, CALCOCO1, TRMU, INSC, MRPL40, NAP1L4, FAM117A, SSH2, ADAMTS15, RAB11FIP2, PRRT1, ALDH3A1, KRT18, PSMB8, EPHA2, ITGB5, MSR1, SDF2L1,
PAWR, XPC, CLK1, TRAF1, ACTG2, POLA1, WIPI1, SRSF1, AKAP9, MYH10, ELOVL5, CSF2RA, KCNK5, ATP5MF, VIPR1, SLC28A2, GNAT1, KCNJ5, COX7A1, LACTB2, SH3BP5, KIF5B, LRP4, TUBA8, NPAS2,
ACAD9, POLR1B, FARSB, HMGN1, CSNK1E, COX15, AIFM2, NFE2L3, LTBP4, WNT11, AGL, FAM162A, CD70, KRT19, PAM, KRT5, PSMA2, PSRC1, UBE2I, MX1, RPS6KA3, FADD, C2CD5, RMND1, POLR3D,
CST8, NDFIP2, PRDM16, ELL, SLC5A9, CFHR1, REG4, POLR2G, BLTP3B, ABCB7, HERC6, PCDH10, MS4A1, ZNF148, TMEM134, FCF1, LY75, ARFGEF3, AFG3L2, SYTL4, NUDT21, RAB26, FBXW5, HAUS8, SLC39A3,
ADCK2, CD7, RPF2, ZBTB22, SF3B5, ASPNAT, CTDSPL2, CRCP, PVR, HMGA2, DHX33, OSMR, EFHD2, MAN2A1, ANK1, RAPH1, MPZ, PDLIM5, CAVIN1, SYT1, IER5L, ACSM3, BAG2, HLA-C, PUS1,
ZFAND5, BCAT2, TFR2, MCCC2, FGD4, ELF1, MYO5B, DHCR24, DDC, EBP, PSAP, ASAH1, SERPINF1, HAS2, BACE1, C1QA, CCNG2, TSPO, QTRT2, TMEM183A, MRPL44, WNT8A, TAP2, DENND10, IP6K2,
EXT1, LIMCH1, PXMP2, PSMD8, TCF12, VEGFB, CENPM, MAP2K7, PRPS1, TUFT1, TRA2A, LBR, PCLAF, CXXC5, CCN4, COLEC12, AASS, CBFB, PCCA, ATCAY, SELENOM, ATP1A1, DIPK2A, SLC8A1, CA3,
FGFR4, PI16, GOLGA8A, HOXD3, CLPP, SKP1, SYNGR3, PARP16, SNX3, MEGF6, OVGP1, MIR26B, WSCD1, APC2, CWC27, MRTFA, EPB41L5, TSR1, ADAM2, MTREX, PGS1, AKIRIN1, ABHD17A, DIABLO, PIF1,
SETD7, MAST4, SGCG, CENPO, ABI3BP, TASOR, SLC39A9, SMAP1, TANC2, POLR2L, RNF24, ELOC, AXL, TACC3, PTMA, S100G, TRIP13

Set: Insulin Resistance
diminished effectiveness of insulin in lowering plasma glucose levels (Experimental Factor Ontology, EFO_0002614)
Link: http://ctdbase.org/detail.go?type=disease&acc=MESH:D007333
